# Met1-linked polyubiquitin deubiquitinase activity (GO:0061815)

Organism: Homo sapiens
Source: miEAA, GO Annotations indirect mature

microRNAs (69):
hsa-miR-6833-3p, hsa-miR-6817-3p, hsa-miR-2682-3p, hsa-miR-378a-5p, hsa-miR-4751, hsa-miR-7110-3p, hsa-miR-4768-5p, hsa-miR-4270, hsa-miR-188-3p, hsa-miR-16-5p, hsa-miR-4301, hsa-miR-335-3p, hsa-miR-922, hsa-miR-211-3p, hsa-miR-3667-3p, hsa-miR-1245b-5p, hsa-miR-182-5p, hsa-miR-195-5p, hsa-miR-1236-3p, hsa-miR-4756-5p, hsa-miR-6740-3p, hsa-miR-5580-3p, hsa-miR-20a-5p, hsa-miR-126-5p, hsa-miR-7154-3p,
hsa-miR-5571-3p, hsa-miR-15b-5p, hsa-miR-942-5p, hsa-miR-8485, hsa-miR-4757-5p, hsa-miR-17-5p, hsa-miR-93-5p, hsa-miR-4441, hsa-miR-877-3p, hsa-miR-4789-5p, hsa-miR-519d-3p, hsa-miR-4528, hsa-miR-765, hsa-miR-3685, hsa-miR-659-5p, hsa-miR-605-5p, hsa-miR-1200, hsa-miR-320a-3p, hsa-miR-3142, hsa-miR-6754-5p, hsa-miR-329-3p, hsa-miR-362-5p, hsa-miR-15a-5p, hsa-miR-384, hsa-miR-1321,
hsa-miR-5011-5p, hsa-miR-4739, hsa-miR-603, hsa-miR-362-3p, hsa-miR-6744-3p, hsa-miR-106b-5p, hsa-miR-3140-5p, hsa-miR-197-3p, hsa-miR-6781-3p, hsa-miR-7975, hsa-miR-130b-3p, hsa-miR-20b-5p, hsa-miR-500a-5p, hsa-miR-3156-3p, hsa-miR-6873-3p, hsa-miR-181b-5p, hsa-miR-7106-5p, hsa-miR-6845-3p, hsa-miR-3941
